Transcription factor: ZNF365 (zinc finger protein 365)
Species: Homo sapiens
Database: ChEA3 tissue library, skin
Content: genes co-expressed with the factor in samples of this tissue

Co-expressed genes (300):
SSU72L6, MMP20, TRIM40, TSPY12P, NBPF21P, PPP1R10P1, CIB3, USP17L11, PABPC1P8, RP11-321E2.6, RP11-432M8.5, FEM1AP4, RP11-393N21.1, FGF21, MOXD2P, CICP8, SAGE4P, SPAG11A, SIGLECL1, IRF5P1, ASB10, IL31, AF146191.8, FOXI2, CTC-369M3.1,
WASF1P1, TNP2, MTND4P2, TRPC6P1, OR5G1P, RP11-232A1.2, CLUHP1, RP11-294C11.7, WFDC9, MEP1AP4, OR8I1P, C7orf33, AC005626.3, OR2T7, MMP26, RP11-688D15.2, RPS12P10, RP11-548K12.5, UBQLN1P1, RP11-81A1.8, CTA-369K23.1, RP11-88L20.1, PROP1, REG3A, AC016696.1,
OPN1LW, CTD-2358C21.2, COX6B1P2, TSPY13P, RP4-630C24.1, FKBP4P8, HBBP1, IGHV1OR16-1, OR5J1P, TSPY1, RP5-1014O16.9, ENPP7P9, IGHD3-16, RP5-1014O16.1, OR4A13P, RP11-14I2.2, RBMY2XP, RP11-627K11.5, TBATA, KLF2P3, TRPC7, ARAFP1, CELA1, AC079325.6, MTCO1P52,
AP005242.1, RP5-1025A1.2, OR10D5P, CAPNS1P1, CACNG3, RP11-529A4.12, REG1A, SLC25A20P1, VENTXP7, RP1-13D10.2, RP11-775E10.1, RP11-632K21.6, RP11-8L8.1, RP11-419N10.5, MARK2P14, RP11-131M6.3, RP11-399L7.3, IGHVIV-44-1, MTCO2P32, OR2A12, CRIPTOP5, RP11-1379J22.7, RP3-406A7.1, AP000889.1, CTD-2557P19.4,
OR13Z1P, OR2M5, RP11-747H12.1, CD177P1, AC026369.1, CICP24, RP11-203M5.6, RP11-597A11.3, OR8D4, ATP5F1AP4, CEACAM20, MRPS16P2, TSPY11P, RP11-598O8.1, GP9, RPL6P5, RP11-438O11.1, KRT18P16, CTC-422A18.1, ZNF847P, PGBD4P1, RPS29P26, KCNK10, RP11-386M24.5, RP11-310K10.1,
SIGLEC28P, OR5B2, RTP1, AC017028.1, MTCO1P30, OR8K2P, CLUHP5, DUX4L52, RP1-202I21.3, OR10C1, PRR23D1, IGKV2-23, C20orf173, CDC14C, NXPE2P1, CH507-254M2.6, LL22NC03-23C6.15, LL22NC03-84E4.13, GRPEL2P3, TSPY8, GPR139, SRMP1, OR2L9P, SLC29A4P2, OR1P1,
NDUFA3P6, GABRB2, RP11-665E10.1, NANOS2, OPALIN, CICP17, AC136616.3, Z95704.3, AC114755.3, RP11-146P2.1, MC3R, RP11-361M10.3, NBEAP1, LCNL1, IMMP1LP3, SBK3, TLR9, OR5T2, CH507-9B2.2, RP3-369A17.2, PTBP1P, PRR23D2, ITIH1, RP11-147B8.4, OR13A1,
RP11-12A20.8, ARHGAP23P1, GPR152, DUX4L16, RP11-670N15.2, RP11-504E21.1, CTRB1, FAM90A24, SALL1P1, OR6Y1, ABHD17AP8, CEACAMP5, VN1R32P, PHB1P20, TTTY25P, EVX1, TKTL2, ATP6V1G1P2, CTD-2267D19.7, YBX1P5, HTR3C, SIX6, KRT125P, RBMY1A1, SPANXN1,
IGHV3-76, TUBA5P, IGKV1D-37, CACNG2, RP11-432M8.21, USP17L10, RP11-960H2.1, HNRNPA3P5, OR2AE1, OR56A4, HEATR9, ANHX, CTB-60E11.11, AC018865.5, ATG3P1, AC006335.6, RP11-1315F8.2, CDK2AP2P2, CT476828.21, CT476828.5, REG3G, RP11-812E19.12, AC026150.6, LINGO4, RP11-432M8.4,
GLDCP1, RP11-567B20.2, RP11-478C6.1, IGKV2D-14, NPAP1P7, REG4, RP1-298M8.1, CDY2B, ARF1P1, TUBB7P, CTC-260E6.7, AC007274.5, RP11-12A20.7, RP11-368M16.6, MUC2, CA5AP1, RP11-40B20.1, RP11-1236K1.8, OR52Y1P, CKS1BP5, RNASEH1P1, OR7E93P, RP11-1100L3.4, RP11-986E7.2, RP11-92C4.4,
RP11-45H22.1, OR5AN2P, RP11-91K8.4, CDY7P, OR5AP2, TRBV15, DMP1, IL25, OR3B1P, AC018712.2, RHO, HNRNPA1P9, KRT16P1, RP11-288G3.4, RP11-293F5.8, RETNLB, SPANXN5, OR7E96P, ANKRD60, RP11-429O2.1, SOST, MTCYBP24, RP11-134E15.1, AC117947.1, CCDC87,
RP11-472G23.3, ACTR3BP2, RP11-449D8.3, FAM27D1, PRSS29P, RP11-274J2.1, MRPS31P1, ALOX15P2, RP11-97I14.1, RP11-452D2.2, SRGNP1, AC109344.1, CNBD1, NXPH3, RP11-632K20.6, RP11-441G8.1, RP11-3K16.1, AC079780.3, AC130360.7, OR2V1, RP11-192B18.1, RP11-368J21.4, OR4K7P, NT5DC4, OPN4
